Organism: Caenorhabditis elegans
Source: WormEnrichr library Coexpression Predicted GO Biological Process 2018
Set type: genes predicted for the term from their co-expression with genes already linked to it

Genes (125):
apn-1, aps-2, arv-1, arx-7, bir-1, bra-1, C56E6.2, cam-1, cav-1, cdc-25.2, cdh-4, cdk-4, cdl-1, cebp-2, cec-4, ced-11, ceh-20, chd-3, cht-1, cids-1, cks-1, cni-1, csc-1, csn-5, cst-1,
cwn-2, cyn-10, cyn-15, dad-1, dlc-1, dpy-17, dpy-22, dpy-27, dpy-30, ebax-1, elof-1, emc-6, ergi-1, exc-4, F25G6.8, F29A7.6, F33H2.3, F53E10.6, F54E7.9, frg-1, gei-4, gfl-1, gldi-4, goa-1, hel-1,
his-72, hlh-2, hmg-1.1, hmg-1.2, hsb-1, hst-6, ife-2, kal-1, kin-32, lam-1, lam-2, let-607, lgg-1, lig-4, lsm-1, lsm-4, lsm-5, M02B7.2, mab-20, mbk-2, mdt-10, mdt-18, mdt-19, memb-1, mif-3,
mig-2, mlc-5, mrg-1, mrps-16, mxl-2, nfyb-1, nxt-1, pal-1, pbrm-1, pen-2, pole-4, pus-1, rnp-2, rnp-4, rnp-7, rnst-2, rpb-7, sax-3, sdn-1, sec-22, sec-61.B, sec-61.G, sek-3, sel-12, sld-5,
sms-2, snpn-1, snr-5, snr-6, snrp-3, snu-13, spcs-1, sqv-3, sra-3, srh-182, swan-1, syd-2, taf-10, taf-13, tipn-1, tmed-4, tsen-2, tsp-21, ubc-3, unc-84, vha-2, W09G3.8, Y41E3.8, Y48A6B.3, Y57G11C.33

Gene set: response to misfolded protein (GO:0051788)
